Phenotype: resistance to chemicals: decreased (1-chloro-2,4-dinitrobenzene)
Species: Saccharomyces cerevisiae S288C
Database: Saccharomyces Genome Database phenotype annotations
Parent terms: is a resistance to chemicals: decreased

Genes whose perturbation gives this phenotype (1):
- TRR2 (thioredoxin-disulfide reductase TRR2): null, classical genetics PMID:10037727
